Organism: Homo sapiens
Source: Harmonizome dataset Biocarta Pathways
Set type: pathway
Association: protein-pathway associations from curated pathways
Measurement: association by literature curation

Genes (33):
ADCY1 AKT1 ASAH1 GNAI1 GNB1 GNGT1 GRB2 HRAS ITGAV ITGB3 MAP2K1 MAP2K2 MAPK1 MAPK3 PDGFA PDGFRA PDPK1 PIK3C2G PIK3CA PIK3R1 PRKCA PRKCB PTK2 RAC1 RAF1
S1PR1 SHC1 SMPD1 SMPD2 SOS1 SPHK1 SPHKAP SRC

Gene set: phospholipids as signalling intermediaries
Link: http://cgap.nci.nih.gov/Pathways/BioCarta/h_edg1Pathway
